# INTELLECTUAL DEVELOPMENTAL DISORDER WITH OR WITHOUT PERIPHERAL NEUROPATHY

Organism: Rattus norvegicus
Source: Rat Genome Database disease ontology annotations
Evidence codes: ISO sequence orthology

This disease is an autosomal recessive neurologic disorder characterized by global developmental delay with mildly impaired intellectual development apparent from infancy or early childhood. Affected individuals have hypotonia and delayed walking with an unsteady gait and frequent falls.

Genes annotated directly (1):
- Nudt2 (nudix hydrolase 2): ISO from OMIM; ISO from ClinVar PMID:25741868

Identifier: DOID:9000579
Synonyms: IDDPN
Parent terms: is a intellectual disability; is a peripheral nervous system disease
